# cfa-miR-632

Organism: Canis lupus familiaris
Source: miRDB v6.0
Method: targets predicted by MirTarget, scored from 50 to 100; a score above 80 is most likely real

Predicted targets, score 80 to 90 (32):
SGIP1, ESR1, UBQLN1, C5H11orf52, POP1, TRPM7, ITGBL1, PTER, TMEM9B, LOC486151, YBX3, SMARCA4, DUSP18, ADGRA2, GOLGA5, TBC1D22A, DLX5, SYT10, ELOC, ARHGAP24, UIMC1, ZNF445, KHDRBS1, ANO4, CCDC146,
GPRC5A, CLTC, TANC2, OPTC, CARMIL3, TAB3, ZNRF1

Predicted targets, score 90 to 100 (11):
AGAP1, BCL10, CPS1, GFRA2, GPHN, LIN28B, MOSMO, PCDH18, SLC2A1, SMARCA2, SMC1B

Transcript models since retired from RefSeq, score 80 or more (98):
- XM_014116885
- XM_014111721
- XM_845104
- XM_005635912
- XM_005620197
- XM_014107660
- XM_014115250
- XM_014120210
- XM_014120213
- XM_014115974
- XM_005615905
- XM_005630377
- XM_014120205
- XM_014111720
- XM_005624237
- XM_005624238
- XM_014119630
- XM_014120202
- XM_014115971
- XM_005637877
- XM_014120208
- XM_014120204
- XM_014107608
- XM_014115976
- XM_014120209
- XM_014113689
- XM_005631964
- XM_014115973
- XM_014120199
- XM_014118530
- XM_014120200
- XM_014111744
- XM_014113687
- XM_005634718
- XM_005640970
- XM_014113695
- XM_538625
- XM_014119795
- XM_014112912
- XM_014116761
- XM_014120201
- XM_005630378
- XM_014114137
- XM_014111722
- XM_005626530
- XM_014118669
- XM_014106606
- XM_005615653
- XM_014115972
- XM_014113692
- XM_005630989
- XM_005635909
- XM_005626399
- XM_014116884
- XM_014121994
- XM_014120203
- XM_014119628
- XM_005639913
- XM_014120207
- XM_538557
- XM_014120211
- XM_014113698
- XM_014113691
- XM_005635794
- XM_014115978
- XM_005615522
- XM_014111742
- XM_005624234
- XM_014111745
- XM_005624236
- XM_005635913
- XM_014113688
- XM_014120206
- XM_005640751
- XM_005640969
- XM_005617100
- XM_014107604
- XM_014120214
- XM_533883
- XM_014121960
- XM_005625034
- XM_014114433
- XM_014119631
- XM_014118532
- XM_014113690
- XM_005615904
- XM_014121993
- XM_014120212
- XM_014111743
- XM_014107348
- XM_014116396
- XM_005630990
- XM_014115975
- XM_005630379
- XM_005642281
- XM_014118531
- XM_014112996
- XM_546506
